Organism: Rattus norvegicus
Source: Gene Ontology annotations
Aspect: biological process
Evidence codes: IBA biological aspect of ancestor; IEA electronic annotation; ISO sequence orthology; ISS sequence or structural similarity

Genes annotated directly (6):
- Csf2ra (colony stimulating factor 2 receptor subunit alpha): involved in, IEA
- Jagn1 (jagunal vesicle mediated transporter 1): involved in, ISS; IBA; IEA; ISO
- Hcls1 (hematopoietic cell specific Lyn substrate 1): involved in, IEA; ISO
- Csf3 (colony stimulating factor 3): involved in, IBA; IEA; ISO
- Ceacam1 (CEA cell adhesion molecule 1): involved in, ISS; ISO
- Hax1 (HCLS1 associated protein X-1): involved in, IBA; IEA; ISO

GO term: granulocyte colony-stimulating factor signaling pathway
The series of molecular signals initiated by the binding of the cytokine granulocyte colony-stimulating factor (G-CSF) to its receptor on the surface of a target cell, and ending with the regulation of a downstream cellular process, e.g. transcription. G-CSF binds to the receptor (CSF3R).
Identifier: GO:0038158
Synonyms: CSF3 signaling pathway; G-CSF receptor signaling pathway; G-CSF signaling pathway; granulocyte colony-stimulating factor receptor signaling pathway
Parent terms: is a cytokine-mediated signaling pathway
